MPT_DECREASED_TUMOR_GROWTH_SIZE
Mus musculus, MSigDB 2026.2.Mm, tumour phenotype ontology

less than expected development of tumorous growth when compared to controls

Exact source: MP:0003447

Members (62):
- H2ax (H2A.X variant histone)
- Fbln5 (fibulin 5)
- Mgat5 (mannoside acetylglucosaminyltransferase 5)
- Cd248 (CD248 antigen, endosialin)
- Cd44 (CD44 antigen)
- Il12rb2 (interleukin 12 receptor, beta 2)
- Msi2 (musashi RNA-binding protein 2)
- Pld1 (phospholipase D1)
- Stag1 (STAG1 cohesin complex component)
- Jcad (junctional cadherin 5 associated)
- B4galt3 (UDP-Gal:betaGlcNAc beta 1,4-galactosyltransferase, polypeptide 3)
- Adam15 (ADAM metallopeptidase domain 15)
- Nrp1 (neuropilin 1)
- Fzr1 (fizzy and cell division cycle 20 related 1)
- Ptger1 (prostaglandin E receptor 1 (subtype EP1))
- Cybb (cytochrome b-245, beta polypeptide)
- Kif15 (kinesin family member 15)
- Hprt1 (hypoxanthine phosphoribosyltransferase 1)
- Ptger2 (prostaglandin E receptor 2 (subtype EP2))
- Apc (APC, WNT signaling pathway regulator)
- Pgf (placental growth factor)
- Pdcd1 (programmed cell death 1)
- Gpr68 (G protein-coupled receptor 68)
- Ets2 (Ets proto-oncogene 2, transcription factor)
- Plg (plasminogen)
- Antxr1 (anthrax toxin receptor 1)
- Fgl1 (fibrinogen-like protein 1)
- Skil (SKI-like proto-oncogene)
- Cxcr2 (C-X-C motif chemokine receptor 2)
- Mmp2 (matrix metallopeptidase 2)
- Qpctl (glutaminyl-peptide cyclotransferase-like)
- Idh2 (isocitrate dehydrogenase 2 (NADP+), mitochondrial)
- Myct1 (myc target 1)
- Tnk2 (tyrosine kinase, non-receptor, 2)
- Arhgef4 (Rho guanine nucleotide exchange factor 4)
- Il6ra (interleukin 6 receptor, alpha)
- Gpnmb (glycoprotein (transmembrane) nmb)
- Loxl2 (lysyl oxidase-like 2)
- 5730403I07Rik (RIKEN cDNA 5730403I07 gene)
- Ace (angiotensin I converting enzyme)
- Trim27 (tripartite motif-containing 27)
- Cda (cytidine deaminase)
- Id1 (inhibitor of DNA binding 1, HLH protein)
- Ccm2l (cerebral cavernous malformation 2-like)
- Gzmb (granzyme B)
- Adam9 (ADAM metallopeptidase domain 9)
- Muc1 (mucin 1, transmembrane)
- Hcst (hematopoietic cell signal transducer)
- Ighg2c (immunoglobulin heavy constant gamma 2C)
- Dnajc27 (DnaJ heat shock protein family (Hsp40) member C27)
- Ccr2 (C-C motif chemokine receptor 2)
- Kit (Kit proto-oncogene receptor tyrosine kinase)
- Ralgds (ral guanine nucleotide dissociation stimulator)
- Lag3 (lymphocyte-activation gene 3)
- Il1b (interleukin 1 beta)
- Trp53 (transformation related protein 53)
- Rhoj (ras homolog family member J)
- Gpr4 (G protein-coupled receptor 4)
- Plau (plasminogen activator, urokinase)
- Cav2 (caveolin 2)
- Anxa1 (annexin A1)
- Ptp4a3 (protein tyrosine phosphatase 4a3)
